Organism: Homo sapiens
Source: TISSUES (Jensen lab), knowledge channel; confidence from 1 to 5
Aspect: BrendaTissueOBO

Genes annotated directly (1):
- GFER (growth factor, augmenter of liver regeneration): confidence 4, UniProtKB-RC

Term: capsular epithelium
The outer, or parietal, layer of the renal glomerular capsule, composed of simple squamous epithelium, and separated from the inner, or visceral, layer by the capsular space.
Identifier: BTO:0002296
Parent terms: is a epithelium; part of renal glomerular capsule
Child terms with annotated genes: podocyte (1)
